Organism: Homo sapiens
Source: Enrichr library Epigenomics Roadmap HM ChIP-seq
Set type: genes marked by a histone modification in a cell type, from ChIP-seq
Resource: http://www.roadmapepigenomics.org/

Genes (102):
MIR26B, JMJD8, MIR452, SNORA62, AGER, MIR30B, GNG3, CCL27, PCDHGB8P, TAS2R4, TMEM218, LIPE, NAV2, MIR140, PRH1, CLEC4A, LRRC37A, MIR22, TAS2R13, MIR138-1, HOXD4, MIR1249, LRRC37A3, PRB3, MIR3064,
MIR326, SNORD34, PRB2, CUEDC1, PHLPP2, TIMM8B, MIR302C, SNORA64, ACTBL2, MIR144, CLDN24, MIR381, MIRLET7D, MIR7-2, PRH2, MIR451A, KCNJ14, EIF4A1, UTP14C, MIR451B, STOML2, CD27, PRKD3, UTP14A, DQX1,
LRRC37B, PSMC3IP, PTPRA, KCNRG, CLDN22, MIR7-1, ZMAT2, MIR15A, MIR671, CLDN15, CYB561D1, SHANK2, MIR365A, SDHD, TSSK4, KDM6B, SCARF1, MIR302B, MRPL24, RPS15A, UBL4A, PRB4, LRRC37A2, KCNE1, PCDHGC5,
SNORD33, KCNJ13, ABHD16B, PRB1, MSMP, SLC13A3, PCDHGB6, PPP1R16A, PHF23, POLR2C, MIR30C1, LDHAL6A, MIR30E, MIRLET7A2, TAF10, MIR103A2, OR10AD1, IGFLR1, LDHAL6B, MIR26A1, MIR186, MIR590, USP21, ABCF3, MIR103A1,
MIR10B, OMP

Set: H3K36me3 Mesenchymal Stem Cell Derived Adipocyte Cultured Cells
